Organism: Saccharomyces cerevisiae S288C
Source: Gene Ontology annotations
Aspect: biological process
Evidence codes: IDA direct assay

Genes annotated directly (1):
- NAB2 (mRNA-binding protein NAB2): involved in, IDA PMID:39461343

GO term: spliceosome-depend formation of circular RNA
Formation of circular RNAs (circRNAs) by back-splicing circularization of pre-mRNAs in a spliceosome-dependent process.
Identifier: GO:0160091
Parent terms: is a mRNA splicing, via spliceosome
